Organism: Homo sapiens
Source: miEAA, miRWalk Pathways mature

microRNAs (135):
- hsa-miR-29a-3p
- hsa-miR-34c-5p
- hsa-miR-128-3p
- hsa-miR-193b-3p
- hsa-miR-519d-3p
- hsa-miR-185-5p
- hsa-miR-376a-3p
- hsa-miR-199a-5p
- hsa-miR-195-5p
- hsa-miR-210-3p
- hsa-miR-217-5p
- hsa-miR-214-3p
- hsa-miR-335-5p
- hsa-miR-191-5p
- hsa-miR-148b-3p
- hsa-miR-451a
- hsa-miR-29c-3p
- hsa-miR-186-5p
- hsa-miR-141-3p
- hsa-miR-744-3p
- hsa-miR-302c-3p
- hsa-miR-324-3p
- hsa-miR-122-5p
- hsa-miR-744-5p
- hsa-let-7g-5p
- hsa-miR-92b-3p
- hsa-miR-7-5p
- hsa-miR-143-3p
- hsa-miR-622
- hsa-miR-30e-3p
- hsa-miR-331-3p
- hsa-miR-1296-5p
- hsa-miR-192-5p
- hsa-miR-302a-3p
- hsa-miR-17-5p
- hsa-miR-149-3p
- hsa-miR-125b-5p
- hsa-miR-378a-5p
- hsa-miR-222-3p
- hsa-miR-24-3p
- hsa-miR-18a-3p
- hsa-miR-424-5p
- hsa-miR-34b-3p
- hsa-miR-15a-5p
- hsa-miR-302d-3p
- hsa-miR-149-5p
- hsa-miR-137-3p
- hsa-miR-296-3p
- hsa-miR-93-3p
- hsa-let-7c-5p
- hsa-miR-10a-5p
- hsa-miR-320b
- hsa-miR-196a-5p
- hsa-miR-181c-5p
- hsa-miR-126-3p
- hsa-miR-145-5p
- hsa-miR-139-5p
- hsa-let-7b-5p
- hsa-miR-93-5p
- hsa-miR-101-3p
- hsa-miR-877-3p
- hsa-miR-423-5p
- hsa-miR-483-5p
- hsa-miR-769-5p
- hsa-miR-302b-3p
- hsa-miR-125a-5p
- hsa-miR-330-3p
- hsa-miR-766-3p
- hsa-miR-223-3p
- hsa-miR-216a-5p
- hsa-miR-215-5p
- hsa-miR-361-3p
- hsa-miR-378a-3p
- hsa-miR-433-3p
- hsa-miR-199a-3p
- hsa-miR-184
- hsa-miR-181a-5p
- hsa-miR-124-3p
- hsa-miR-877-5p
- hsa-miR-1914-3p
- hsa-miR-29b-3p
- hsa-miR-1180-3p
- hsa-miR-497-5p
- hsa-miR-96-5p
- hsa-miR-33a-5p
- hsa-miR-652-3p
- hsa-miR-155-5p
- hsa-miR-20a-5p
- hsa-miR-15b-5p
- hsa-miR-100-5p
- hsa-let-7a-5p
- hsa-miR-615-3p
- hsa-miR-23b-3p
- hsa-miR-26b-5p
- hsa-miR-151a-3p
- hsa-miR-194-5p
- hsa-miR-377-3p
- hsa-miR-98-5p
- hsa-miR-146b-5p
- hsa-miR-30c-2-3p
- hsa-miR-346
- hsa-miR-342-3p
- hsa-miR-221-3p
- hsa-miR-423-3p
- hsa-miR-106b-5p
- hsa-miR-421
- hsa-miR-181d-5p
- hsa-miR-34a-5p
- hsa-miR-27b-3p
- hsa-miR-30c-5p
- hsa-miR-28-5p
- hsa-miR-320a-3p
- hsa-miR-484
- hsa-miR-92a-3p
- hsa-miR-32-5p
- hsa-miR-500a-3p
- hsa-miR-140-5p
- hsa-miR-608
- hsa-miR-133a-3p
- hsa-miR-200c-3p
- hsa-miR-142-3p
- hsa-miR-224-5p
- hsa-miR-140-3p
- hsa-miR-218-5p
- hsa-miR-598-3p
- hsa-miR-375-3p
- hsa-miR-16-5p
- hsa-miR-146a-5p
- hsa-miR-9-5p
- hsa-miR-1-3p
- hsa-miR-708-5p
- hsa-miR-30a-5p
- hsa-miR-21-5p
- hsa-miR-10b-5p
- hsa-miR-340-5p

microRNA set: P00053 T cell activation
